# negative regulation of potassium ion import across plasma membrane (GO:1903287)

Organism: Homo sapiens
Source: miEAA, GO Annotations mature

microRNAs (1):
- hsa-miR-103a-3p
